# endosome transport via multivesicular body sorting pathway

Organism: Candida albicans SC5314
Source: Gene Ontology annotations
Aspect: biological process
Evidence codes: IBA biological aspect of ancestor; IEA electronic annotation

The directed movement of substances from endosomes to lysosomes or vacuoles by a pathway in which molecules are sorted into multivesicular bodies, which then fuse with the target compartment.

Genes annotated directly (2):
- VPS28 (ESCRT-I subunit protein): acts upstream of or within, IEA
- VPS36 (ESCRT-II subunit protein): acts upstream of or within, IEA

Genes annotated directly: involved in, IBA (4):
VPS2, CAALFM_C502830WA, VPS4, VPS24

Further genes annotated to more specific terms (15):
VPS27, SNF7, GGA2, CAALFM_C111920WA, CAALFM_C602180WA, CAALFM_C402920WA, CAALFM_C405160CA, VPS22, CSU57, CTA1, BRO1, VPS20, CAALFM_C703970CA, CAALFM_CR03130WA, HSE1

Identifier: GO:0032509
Synonyms: endosome transport via MVB sorting pathway
Parent terms: is a endosomal transport; is a multivesicular body sorting pathway
Child terms with annotated genes: late endosome to vacuole transport via multivesicular body sorting pathway (20)
